cortical dynamic polarity patch
Nakaseomyces glabratus CBS 138, Gene Ontology annotations

A region of the cell cortex that contains a higher concentration of growth polarity factors than the surrounding cortex and that changes position over time. An example is found in fission yeast cells during early mating, in which the GTPase Cdc42 dynamically to discrete zones within the cortex prior to shmoo formation.

Identifier: GO:0090726
Synonyms: dynamic polarity patch at the cell cortex
Parent terms: is a cellular anatomical structure; part of cell cortex
Aspect: cellular component
Evidence codes: IEA electronic annotation

Genes annotated directly: located in, IEA (8):
CAGL0C02453g CAGL0F00671g CAGL0F05269g CAGL0J03168g CAGL0M05357g CAGL0M11968g RAS1 STE6
